Transcription factor: CAMTA2 (calmodulin binding transcription activator 2)
Species: Homo sapiens
Database: ChEA3 tissue library, lung
Content: genes co-expressed with the factor in samples of this tissue

Co-expressed genes (300):
CCDC92, MAN2A2, MINK1, CLCN6, DLGAP4, WDTC1, RTN2, SORBS3, RAB11B, RAB3A, HDAC5, SMG6, SP2, SMPD1, MEF2D, CUX1, PLEKHA4, ZMIZ1, MBD6, MAPK3, FHIP2B, MNT, NUCB1, FBRS, ATN1,
TBC1D17, CDIP1, ARL8A, DLG4, MRGPRF, EAF1, CTNS, TOM1L2, PDGFRB, ATOSB, CTIF, ZBTB47, ZDHHC8, PSG1, ZSWIM8, RCN3, RIPOR1, PLEKHM2, PITPNM2, RP11-274B21.3, SLC38A12, CIC, CLCN7, AGPAT1, NAGLU,
MAPK7, TAB1, FKBP8, RP5-878I13.1, CTDNEP1, PPP1R18, RAB11FIP3, LENG8, CRYAB, RPL14P1, GAPDHP2, FAM180A, ZYX, PLPPR2, ZBTB4, SLC9A1, IKBKG, TECPR2, SPOCD1, PRKACA, ADCY6, RUSC2, TMEM198B, SELENON, PRKCSH,
ADAM33, PRR12, WDR81, ZNF316, PIP5K1C, FKBP1C, SKI, UNK, CICP14, MADD, HSPB1P1, TPRG1L, HDAC7, CPEB2, GAPDHP70, FXYD1, CTD-2545G14.7, FGF1, SHISA4, AC108479.2, TUBB8P11, RP11-274B21.4, GDI1, FGF7, GLIS2,
SFXN3, ATXN2L, EHD2, HSD17B1, FAM86KP, TPM3P1, GAPDHP64, CTDSP1, GAPDHP67, SMTN, ABLIM3, CASKIN2, PHETA2, IDUA, VASP, RETSAT, BCL2L2, LMNTD2, ATF7, WASH6P, SYVN1, NEURL4, NPRL3, ABR, RP11-301M17.1,
ARHGDIA, MICU1, TFE3, GAPDHP63, MC1R, HSP90AB4P, BET1L, TLK1P1, TLN1, IKBKB, GAPDHP40, GTF2IP23, ALPK2, KRTAP1-1, HMGA1P8, MED12, CRAT, MYO18A, GLYCTK, HSPB6, GTPBP2, ATP6V1G2-DDX39B, RP11-25H11.1, BSG, NPEPL1,
CPZ, RTL5, SYMPK, NAA60, GBF1, KLC2, DNAJB2, ZBTB49, NLGN2, MANBAL, RP3-412A9.15, SYNGAP1, PTPN23, NPPA, DCAF6, ARHGEF17, MARCHF8, ARAP1, CTSA, RECQL5, NFIX, CNPPD1, RP11-490H24.5, RAET1G, NDST1,
MYO1C, ATXN7L3, GAS2L1, TMEM94, DPP3, ZBTB45, CCL2, ABTB1, ERMAP, POTEJ, SPON2, RNF123, TMEM214, AC125238.2, GAPDHP68, CRAMP1, MZF1, GDF5, GORASP1, NRSN2, RP11-29H23.5, SRCAP, STXBP1, RAB1B, LOXL3,
RP11-384K6.6, MED25, RGS4, DTX3, ULK1, PDLIM7, RNF167, MYO15B, IFFO1, RP11-332P22.2, PPP1R9B, MTCO3P12, KRTAP1-5, SUFU, TMEM184B, TSC22D4, KRTAP2-3, THBS3, RBP5, STAC3, TRIM8, REXO1, IQSEC2, NUTM2A, RP11-958N24.1,
MROH1, CNN2P12, YJEFN3, BCORL1, MYL5, IFI27L2, PPP1R12C, DIRAS3, DMPK, CENPT, DCTN1, CYB5R1, TRIOBP, AC009237.16, FOXO4, EP400, INF2, PTGDS, RP11-274B21.2, ATP6V1E1, FLYWCH1, UBXN6, CUL9, SETD1B, CCDC9B,
FAM219A, TMEM240, PRR16, PTGS1, RRAS, CBFA2T3, XIRP1, CLIP2, USF2, MLLT1, KCNIP2, TMEM63B, TGFB1, RAB7A, CTSK, MAPRE3, TNK2, GAPDHP58, AC091633.2, DIRC1, CNOT3, XXBAC-BPG248L24.12, MAPKAPK2, LIMS4, SSC5D,
NRBP2, ENG, SH3BP5L, ELN, PGDP1, EML3, RP11-178D12.2, CRELD1, PSEN2, HDAC10, ARHGEF25, HNRNPA1P55, KMT2D, DENND2B, LMF2, CLIP3, ARAF, VASH1, ZNF862, SELENOM, PSG4, GARIN1A, WBP2, PCED1A, RAB5C
